# astrocytoma

Organism: Homo sapiens
Source: Harmonizome dataset HPO Gene-Disease Associations
Set type: phenotype
Association: gene-phenotype associations by mapping disease genes to disease phenotypes
Measurement: association by data aggregation

A glial tumor of the brain or spinal cord showing astrocytic differentiation. It includes the following clinicopathological entities: pilocytic astrocytoma, diffuse astrocytoma, anaplastic astrocytoma, pleomorphic xanthoastrocytoma, subependymal giant cell astrocytoma, and glioblastoma.. Neoplasms of the brain and spinal cord derived from glial cells which vary from histologically benign forms to highly anaplastic and malignant tumors. Fibrillary astrocytomas are the most common type and may be classified in order of increasing malignancy (grades I through IV). In the first two decades of life, astrocytomas tend to originate in the cerebellar hemispheres; in adults, they most frequently arise in the cerebrum and frequently undergo malignant transformation (MeSH).|Neoplasms of the brain and spinal cord derived from glial cells which vary from histologically benign forms to highly anaplastic and malignant tumors. Fibrillary astrocytomas are the most common type and may be classified in order of increasing malignancy (grades I through IV). In the first two decades of life, astrocytomas tend to originate in the cerebellar hemispheres; in adults, they most frequently arise in the cerebrum and frequently undergo malignant transformation. (From Devita et al., Cancer: Principles and Practice of Oncology, 5th ed, pp2013-7; Holland et al., Cancer Medicine, 3d ed, p1082) (Experimental Factor Ontology, EFO_0000272)

Genes (11):
NF2, TSC2, CDKN2A, MSH2, MLH1, MSH6, ERBB2, APC, NF1, TSC1, PMS2

Link: http://compbio.charite.de/hpoweb/showterm?id=HP:0009592
